Gene set: Human parainfluenza virus 4b F protein
Species: Homo sapiens
Database: Enrichr library Virus-Host PPI P-HIPSTer 2020
Set type: human proteins that interact, or are predicted to interact, with a virus or viral protein
Resource: http://phipster.org/

Genes (12):
LIN7B, PRC1, BRCA1, SPTBN1, LIG4, ATM, OCLN, C4BPA, MAFF, ARHGEF38, OR10H3, RCOR1
